Organism: Homo sapiens
Source: DSigDB
Evidence: ChEMBL activity

Targets (6):
- NR1H3 (nuclear receptor subfamily 1 group H member 3)
- PPARA (peroxisome proliferator activated receptor alpha)
- RORC (RAR related orphan receptor C): IC50 1730.0 nM
- NR1H4 (nuclear receptor subfamily 1 group H member 4): EC50 5000.0 nM
- NR1H2 (nuclear receptor subfamily 1 group H member 2): EC50 252.0 nM
- RORA (RAR related orphan receptor A): IC50 2000.0 nM

Compound: T0901317
